Transcription factor: HESX1 (HESX homeobox 1)
Species: Homo sapiens
Database: ChEA3 tissue library, endocrine glands
Content: genes co-expressed with the factor in samples of this tissue

Co-expressed genes (300):
FGL1, RP11-501C14.7, RP11-466C23.5, MTND6P7, RBMXL2, GLULP3, WDR45BP1, RP11-439E19.6, SYF2P2, ZNF479, SIGLEC29P, RP1-121G13.3, RHOXF1, LGALS9B, UBE2V2P2, CTD-2370N5.3, KRTAP4-11, WBP1LP7, PRELID3BP3, MIA-RAB4B, AC015688.3, CD200R1, CD200R1L, HSPE1P27, RP11-136I14.3,
RPL7L1P9, BANF1P4, SPIC, TMIGD3, RP11-1195F20.7, AC069154.4, PROZ, PIP5K1P2, RP11-814E24.3, RP4-595K12.2, RP11-139K1.2, AC005017.2, MTND1P11, CTD-2311A18.1, HMGB3P23, DCLRE1CP1, RP11-40B20.1, HPGDS, GPBAR1, SEPTIN7P5, TKTL1, RP11-82O19.2, PPATP1, ZRSR2P1, RPL31P12,
RP11-364P2.2, C22orf42, CXCR2P1, GABRA6, GLRA2, RP3-497J21.1, OR10AE1P, RP11-467H10.1, EBI3, RP11-534I8.1, AL031601.4, GPR84, MTCO1P17, RP5-1009N12.1, HK3, PRSS46P, SNX19P1, ADGRE4P, SIGLEC14, P2RY10BP, CTD-2139B15.1, NTAN1P2, OR2T2, RP11-545M17.3, RP4-717M23.2,
DUTP8, FCGR3A, ZDHHC11, RPSAP2, OR2AF1P, GSTP1P1, RP11-444J21.2, PWP2, FEZ1, COX7CP1, NPM1P17, RPL35P6, RP11-458I7.1, RP11-157J24.1, CT45A7, SUPT20HL2, ODF1, FOLR2, GNGT2, AC074141.1, ETV7, HNRNPA1P31, RPL7P16, RPL36AP10, RP11-274B18.3,
VN1R71P, SIGLEC12, CIR1P2, SIGLEC9, RPSAP60, HNRNPA3P4, KRT8P41, RARS1P1, DOK2, CTD-2537I9.19, RP11-1319K7.1, RP11-195E2.2, UBE2Q2P6, PP2D1, HNMT, RPL21P44, AVP, AC002056.3, TASL, GAGE12E, RP11-175P19.2, OXT, RNFT1P3, IRF8, PHB1P19,
HPRT1, NUDT16L2P, RUBCNL, SNRPCP4, RTP1, CEACAM4, KRT18P26, ABCA11P, VDAC1P10, TMEM14DP, APBB1IP, AC083863.5, DAB2, TBX19, CYP2A6, SNHG28, RP11-415D17.1, ARHGAP25, CRYBB1, OR6C6, SLC15A5, AC104306.4, DSTNP4, OR4B2P, RP11-643N23.1,
NACAP6, RP1-276J11.3, CTD-2335O3.2, OR10AA1P, OR52S1P, MTND4P21, RP4-630J13.1, RP11-1315F8.2, RP11-1081L13.3, TMF1P1, NRBF2P3, AC135999.2, JKAMPP1, OR5K2, RP1-152L7.9, RNASE1, HAUS1P3, RAB40AL, LILRA2, ZNF679, HSF2BP, ARL2BPP4, OR5M11, RP3-419C19.2, RP11-547L9.1,
KRT8P48, C1QL3, OR10W1, MTND2P20, CT45A10, RP11-215D10.1, CDCA4P2, RP11-107P7.6, PSMA3P1, CCSAP, CMKLR1, RPS12P2, GIMAP1, ST6GALNAC4P1, CTB-25J19.1, PHB1P7, KRTAP4-7, ITSN1, PRTFDC1, DNAJA1P4, TCAIM, RP11-507K13.4, LIPT1P1, RP11-642D6.1, RBM22P13,
RP11-759A9.2, LINC00265-2P, CYP2T1P, AC006028.11, FANCL, RPL35AP3, CTD-2014B16.1, CTA-246H3.11, RP11-1217F2.22, CTSL3P, C1orf162, MAPK6P4, CEACAM21, RP11-312A15.3, RP11-81M19.1, MROH9, PRPS1L1, CTD-2313J17.3, NPM1P13, OFCC1, MTND5P15, FABP5P3, AC092568.1, PGGT1BP1, WI2-89927D4.1,
MMD, GAPDHP36, RP11-392A14.9, AP000705.8, NPM1P36, RP11-139E19.2, GPR34, HAVCR2, KRT18P3, CD5L, CEBPE, RP11-754I20.3, RP11-1348G14.7, PRSS41, LAGE3P1, IGSF21, NPL, JAML, DEF6, WASF4P, KRT8P25, POU3F2, RP11-166J5.1, OASL, MRPL9P1,
CH17-13I23.1, GKN2, SDAD1P2, IKBKE, HMOX1, RPSAP7, RPL7P45, HMGB1P3, NME9, LILRB2, TMSB4XP2, RAB1A, SH3GL1P3, ITIH6, SRD5A3P1, CREG1, GTF2H2C_2, GAB3, HRH2, RNF130, CTBS, NPM1P2, NCK1, ZCCHC8, RP11-382A20.1,
SEMG1, SKP1P1, GAB4, VNN1, TAS2R31, NECAP2, HOXA1, RP11-410L14.1, VIM2P, CARD17P, AC104131.1, ACTG1P10, HACL1, RP11-188C12.2, RNF212B, TAF9B, RP5-1097F14.1, SLC35B3, TTC21A, FES, CD300A, CHAC2, CTD-3018O17.6, RP11-3J10.7, NRROS
